microRNA set: RP11-364B6.1
Species: Homo sapiens
Database: miEAA, NPInter mature

microRNAs (4):
- hsa-miR-199b-5p
- hsa-miR-106a-3p
- hsa-miR-199a-5p
- hsa-miR-187-3p
